# Astn1

Organism: Mus musculus
Source: miEAA, miRTarBase mature

microRNAs (6):
mmu-miR-34b-5p mmu-miR-324-3p mmu-miR-541-5p mmu-miR-149-5p mmu-miR-24-3p mmu-miR-181a-5p
